Organism: Homo sapiens
Source: Harmonizome dataset HPA Tissue Protein Expression Profiles (part 1 of 2)
Set type: tissue
Association: protein-tissue associations by differential expression of protein across tissues
Measurement: protein expression by immunohistochemistry

High expression (842):
CCDC87, GRAP2, PAN3, BLNK, LOC100996919, CDC25B, ACCS, GRB2, EAF2, ARHGEF1, ACSM3, APBB3, HELLS, DBNL, PHACTR2, LOC102723452, TYMP, STK10, CD19, SP140, NFATC2, RELB, SCIMP, TMEM52, LYN,
COL25A1, CD226, FAM151A, SPINK6, ZNF277, ABI3BP, DCK, GABPA, CRLF3, CAPZA2, VPS13D, PIK3R3, BRWD3, FCRLA, RNF182, DOK6, ACADL, TLN2, ACTB, NAGK, AMER3, RNASEH2B, WAS, MCF2L, MDH1B,
MAP3K10, ARHGAP30, CDV3, STAP1, MTHFD2, HLA-DRA, GRK2, SETD7, GFRA2, HOXB6, RBP5, CHIT1, SAMSN1, PSD4, SELENOK, PRKRA, OLFML2B, TOX2, LAG3, TAS2R39, SLITRK4, NFKB1, MTPN, SNAP23, INCENP,
HLA-E, ZCCHC13, LRRN4CL, PEX6, IL2RA, DNAJC4, TRIM56, CD207, IFITM1, LOC100509457, SHMT2, CR2, SLAMF7, MYO15B, DNHD1, UBE2L6, CFAP418, PTS, CAD, LPXN, CDKL3, RANBP1, IL1RAPL2, ACTR3B, PDCD1,
CER1, CD48, ZBP1, FCER2, GPR18, TRIM16L, SIGLEC10, CXCR5, POU2F2, PCDHB5, CD79B, SELPLG, CD80, PLCG2, LOC100996809, SKAP1, LCP2, TRAT1, LY6G5B, TNFSF11, MZB1, CD320, MALT1, CA5B, WIPF1,
CD53, SIT1, UBOX5, CR1, GMIP, ZFP37, ZAP70, SASH3, MCUB, CXCL16, CD74, HERC1, FOXN3, SPOCK2, ACTR3, ORC2, KBTBD2, TMEM14EP, ADAMTS1, P2RY8, CSK, CCR6, CD6, PAK2, TCL1A,
DOK2, CD247, SLC8B1, SLC2A12, ARID3A, WASHC2A, WASHC2C, MPG, LAT, PTPN6, IKZF3, CFAP92, TRADD, PPP1R18, PAX5, STX7, CD3G, LOXHD1, CD5, ETS1, NUP205, BTK, BST2, LAT2, IL1RAP,
ARHGAP4, DEF6, HLA-DMB, GGA2, TEX22, TWF2, DENND1C, TRAF1, TNFRSF13C, IKZF1, TOX, CD79A, HIC1, TLN1, IRF8, ORC6, SLC33A2, CNN2, RPS29, CD37, CXorf38, DOCK2, ARRDC2, FYB1, PTPRC,
NCF1, STAT5A, MS4A1, FGF18, HVCN1, ZNF235, CCDC62, POU2AF1, CPNE7, LCK, SPMIP7, NFATC1, ADGRE5, IBA57, CDADC1, FMNL1, ARPC1B, MIF-AS1, ARHGAP25, FNBP1, ICAM3, ROGDI, GIMAP4, IRAG2, SH3KBP1,
NALF2, HLA-DQA2, NOVA1, ERAP1, ATF7IP2, FGF13, STRN, ITGAX, APBB1IP, PREX1, TBX3, PAQR5, CCDC88A, HERC6, KITLG, MSH6, PABIR2, CC2D1B, CORO1A, CD82, GPR101, TMLHE, TEC, RGS10, SKAP2,
DUT, ARPC3, B2M, HLA-DPA1, ZNF292, METTL3, PRKACG, SLC30A2, EVL, GZMH, SLC1A7, TMEM11, RAD18, METTL15, VRK1, SARS1, OSBPL8, VARS1, HCLS1, IL18, TPGS2, ADA2, IL36A, ANAPC2, SRF,
CXorf66, C5orf22, STX11, CAPZB, FBXO31, TBC1D20, MSL3, LCP1, STAT1, HAVCR2, EDA2R, LEF1, SAMD8, OR2A25, OR2A1, OR2A4, OR2A42, MRTFA, CCS, CIITA, SPATA12, CAPG, PSME1, MYO9B, ZNF397,
ESYT1, ARHGEF6, LRRC74B, COTL1, TNFRSF13B, EVI2B, HENMT1, FAN1, ATP7B, GREB1L, CDC7, IL17C, C3orf18, SPC25, LOC102724705, PDHA2, DISP2, SLC41A2, NRG1, PIWIL4, MPZL1, HERPUD2, MCM2, TK1, TACC3,
LHX9, EXOG, MAP4K1, FOXP3, ARHGAP24, UBQLNL, IGBP1, LASP1, RUNDC1, TMEM247, PIK3AP1, TRIM8, RPS21, INPP5D, CD2, TRAIP, TGIF1, TEFM, CD8A, CCR4, C12orf71, SLBP, CORO6, RPS13, SKIDA1,
MEF2A, CDKN2A, FAM47A, UBE2I, SPMIP6, CCNA2, PSTPIP1, ATP2A3, ZNF350, TYMS, LSP1, BTN3A2, RALGPS2, ITGAL, MEIS1, MBNL1, SCHIP1, MSN, PTPRCAP, GLCCI1, PPP4C, NCAPD2, KLF17, MS4A4A, CNR2,
CBL, JAKMIP1, ICOSLG, HLA-DPB1, PI4K2B, FAM131B, THAP7, KCNH8, SPMIP9, ACTR2, STMN1, HGH1, ITGB2, ELOF1, SNX22, ZNF622, TNFAIP2, MAGEF1, IL16, LY75, LBR, TRPT1, TNFRSF4, PRKAR1A, APOBEC3G,
RCSD1, FAM76A, IGSF6, IL15, GHSR, CHRDL2, LYSMD2, UGCG, IRF5, ZHX2, SIM1, MFN2, DOCK5, DDX3X, BACH2, NR2C2, DDX3Y, BEST4, CD38, MANEA, OSBPL2, SEPTIN12, PRKD2, EML6, LAIR1,
USP28, PLSCR5, STX17, KHDC4, PMVK, ISOC1, ABRAXAS2, STX4, MKI67, G3BP1, PNPLA5, TWSG1, STAT6, TUBB2A, VPREB3, TSC22D4, KRT32, TNRC6C, CD27, HLA-DRB5, MIS18BP1, SP3, MBD4, MCM5, ICOS,
BCL11B, ZNF589, CLNK, GNAI2, ABI3, RASAL3, MASTL, MTERF3, ST6GAL1, MYO1G, CDK1, FKBP9, PRRC2B, LTB, ERRFI1, SELENOH, LRRC41, IRF4, STK4, CYBA, SH3BGRL, CD33, TMEM115, OR4Q3, ING3,
PKD2L2, EIF3E, MCM7, JSRP1, HMGXB3, ZSCAN32, MRM3, NVL, ZBED10P, TREX2, IL36RN, LIME1, EPB41L2, ASAP3, RNF144A, STK17B, UBE2Z, ST3GAL3, NME3, E2F1, CCNI, SEPTIN6, SEPTIN11, SEPTIN8, CCT4,
ATP8B3, ANKRD13A, RNF215, SLC17A5, SRD5A3, NFKB2, ATP8A2, CD3E, PAK3, ANAPC15, CD83, ADAM21, RAB25, MMP24, ANO8, S100A4, BIRC3, PRKACB, LNPEP, PITHD1, RP2, APOBEC3C, CLCN5, TXNDC5, AFF2,
CD86, PIP5K1A, OGA, ECH1, SIPA1, TSLIG1, CARD11, CCNB2, BANK1, CD69, LAMP3, CCNB1, FHOD1, TCF7, ROCK1, PTPN1, JPH3, KDM6A, TMCO6, ANXA6, ZBTB6, STAT5B, BNIP2, FGR, YOD1,
SPRY4, CACYBP, VAV1, RIPK4, KIF26A, VIM, ZNF711, P2RY10, CCP110, TEK, NUDCD1, CAMKK1, CNIH1, CYRIB, CCDC42, ACTBL2, DTNBP1, EIF4EBP2, DNAH8, KIF11, SYK, AOC2, PLAGL2, FKBP2, ULBP3,
CRELD1, RENBP, BCL2L13, GPSM2, GATAD2B, IL1RAPL1, EIF2AK2, ZNF678, PRMT9, AGPAT2, CR1L, ABRACL, NCF4, RPS23, SLC31A1, CDHR1, SRPRB, PLXNA2, LRRC7, CST8, RPL34, FGF9, TBXAS1, RGS22, BAK1,
TMBIM1, PYCARD, CLEC2B, LOC100506403, CDH7, LOC101929618, KPNA2, MEF2B, LGALS9B, PGAP6, CDC42SE2, RUNX2, PTH1R, BMP8A, RTL6, DERL3, ANKHD1-EIF4EBP3, ANKHD1, KIF2A, NIFK, TCEA1, TOP2A, RRM1, STK33, LOC101060835,
CCNT1, DDN, TTC21A, FCAR, GTPBP8, NDUFA2, CD300A, PFDN4, ACTG1, ABCG8, PSMB10, SELL, PPP1CA, RIGI, LY86, CAND1.11, CDK6, STYK1, RABEP1, SPI1, ADA, ARHGEF18, HLA-DOB, BIN2, ESS2,
PDLIM3, AGK, ZBED8L, ZBED11, NRG2, ZNF671, DRD2, ZNF586, GSC2, RPS15, CDH23, QSOX2, RELA, AASDH, RSF1, NME2, CNBD1, RPS6KC1, TRIML2, PRKCD, SH3BP1, SLC9A9, ALOX5AP, HDHD5, SP1,
OXCT1, DEAF1, ARHGAP27, IL4I1, FAM193A, HSDL2-AS1, CCNJ, NXF5, PITX1, SPN, ITGAM, LOC102725415, BTNL9, ADAT1, PTGES2, AURKA, CHODL, ZNF358, ZFP36L2, SYT4, RABEP2, CCDC88B, LAMTOR2, USP15, MICAL3,
PGK1, THBS1, ITPR1, TTC32, TERF2IP, GPR82, BTNL2, PFKFB2, CD68, SRRM3, CD3D, MAS1L, CILP2, TMEM42, PIK3C2A, PLAT, PIH1D1, C9, CD22, NDRG4, SZRD1, GIMAP7, TIGD2, TNFRSF18, PPIH,
ARHGAP45, UTP14C, SYPL2, PPFIA1, ANXA5, ELF1, PLS3, SEMA4C, GATA6, ZNF70, OSTF1, CD180, PARVA, PI4KA, SNX2, FGD3, UBASH3B, BCL6, COL20A1, PTPN7, UBE2J1, AFF3, CCDC117, SEC61G, PACS1,
SYVN1, CD40, PABPN1L, LMBR1L, APPL1, STXBP6, MEF2C, RPL26, PPIA, SMAP2, ZNF143, POLA1, CD1D, IL17RA, IPO5, TASP1, TIMD4, AP1G2, SERPINA1, RWDD2A, CYB5R2, DDIAS, SCLY, RAD51, TMSB4X,
POLD1, ADGRF4, HIGD1B, ZC3H12D, FAABTP, EXOSC5, PPP1R12C, SAMD4A, OXSM, PLEKHO2, IL18RAP, GOT2, CBR3, NFIL3, EHD3, PRPS1, OR2D3, LRP10, NID1, EHD2, NXPH1, HBS1L, RPL26L1, NSUN3, GRIN1,
ATP6V1A, FLOT2, NFYA, STX5, CD1E, TTPAL, MOCS3, IRX6, HDLBP, NUP58, SLC1A4, FEN1, HMOX1, CAPN10, PRRC1, HNRNPLL, GM2A, SUSD5, ING1, HLA-DOA, ENTPD1, TRPM7, ZNF365, FIG4, OOSP1,
FGFR1OP2, P2RX2, RIC8B, RUFY1, WDHD1, MTDH, SLC66A1, SULT1C3, CTSW, PHLDA2, IRF7, GPC2, MIA, MMACHC, SLC22A24, SCARA5, CFAP47

Low expression (2994):
KLC2, SLC12A4, ZNF391, METTL13, STAG1, MIMS2, FOXA3, OR10AD1, FAM20B, TBC1D21, RAP1A, DNAJC27, FZD6, KIF6, ZNF268, RAD51AP2, ATP6V0A2, CSRNP2, TRIM23, SCRN3, FSIP1, CTTNBP2, FRMD1, TIMM50, OR4C3,
PCYT1A, CYP2R1, NT5DC4, PSMD2, ARHGAP20, URGCP, SNRNP25, ARID5A, WASF3, ATP1B4, SAP18, CUL1, ZNF776, ABHD13, DPH5, SAT1, ARMC8, MLX, PDE12, ACOT6, FEM1B, TSLIG3A, GRAMD2A, DMBX1, CHLSN,
CCNC, CTXN1, CALML3, NUMB, PDE11A, PGAP2, DYNC2I1, CDPF1, SH2D5, XRN1, DCAF7, PRKAB2, TSPYL4, NCKAP5L, ATP6AP1L, MPV17L, RNF24, HSPA2, NUP88, ATF4, FDX2, DUSP22, ATP11B, BRD3, CCDC9B,
PTK6, CNKSR1, LINC01555, PSMD7, SLC38A12, HOXA10, PI16, DDHD2, PLET1, SLIT2, PRR7, AK1, LOC100652824, ABCB6, ZSWIM8, SH2D3A, BCAS4, ZNF780A, ZNF780B, C11orf65, ZNF827, SMLR1, TM9SF4, C1orf185, SLC41A3,
FEZ1, SORBS1, SORL1, ADCK5, ZBTB41, PROSER1, CATSPERB, LRRC25, SGMS1, EPB41L4B, SPIC, CCDC152, FASTKD5, EFCAB3, WDR48, MATN2, TNFAIP3, PDZD8, ATP13A2, UBXN10, PDZRN3, NUDT12, ZDBF2, HOXC5, RBMX2,
PODN, GSTCD, SLC25A38, ZNF620, COX18, MTF1, MSRB1, NUDT6, MICOS13, PDP1, LAMA1, UBA3, SEPTIN14, TMEM196, NDRG2, FNDC9, P3H2, KCTD13, IRAK4, NMB, ODR4, LYLDT1, KIAA0232, TESC, RRP15,
NPIPB11, CHRM3, FCHO2, TRIM68, SSH2, CACNG1, PRMT3, C12orf43, SDHAF2, B3GALNT2, FAM151B, KLRB1, RAP1GAP2, JAG1, RSPH14, NANOS3, POLG2, FAM209A, SEC16B, RIMBP2, EID2, LARP6, FAM174A, GLYR1, TANGO6,
DUSP10, GBGT1, NSMF, BPNT2, SLC43A1, SBDS, CALY, TRABD2A, TRABD2B, PRKD1, TYK2, TACC2, DPEP2, NPIPB3, NPIPB4, SCFD2, RIN2, PTPMT1, ZNF84, ADAMTS10, TBPL2, CST9, GJA9, ECSIT, TRAPPC6B,
STC2, RORB, RASEF, CTDSP2, RSPRY1, TANC2, NPIPB8, SCGB1D2, NR4A2, TOR1B, PCYOX1L, OR8U3, TDO2, DMAC2, KATNAL2, GPN1, DRICH1, SH3GL1, HDC, TMPRSS7, TOMM70, RBM18, EXOC4, FGF10, NMU,
OCEL1, CPAMD8, GPATCH4, SLC39A4, SCARA3, PSMB7, RPS3A, PLEKHG5, SRSF4, TNPO3, MARVELD3, PKN2, AGTPBP1, S100PBP, BAALC, CENPP, C19orf12, ZNF420, CTNNB1, LRRC8A, AP1M1, NCAM2, NDRG1, PPP1CC, EXOC8,
RIIAD1, ALKBH2, ZBTB1, SEMA3E, KCNIP4, MICU2, SNAPIN, WDR55, CMYA5, PPP1R3D, PLXND1, ZNF417, CRH, KCNJ10, SLC9B1, EMC2, NDUFA1, ADAMTS15, DYNC1I2, SMIM7, IP6K1, PRSS53, CATIP, BMPR1B, DENND1B,
BHLHE23, PYDC2, SLC4A2, RPS6KA5, CLN5, EEF1AKMT2, NKX3-1, TSGA10, DHTKD1, NT5DC2, HADHA, DUSP23, ZFP57, CETN2, ZNF541, SLC39A3, OSBPL5, LRRC28, CES5A, RIT1, WBP4, PUM3, FLJ40288, ATOSB, DNAI7,
ZNF16, OR2M4, TIMM10B, RNF148, BTBD7, AFG1L, AASS, RPS6KA2, MAP3K11, SDHD, CIB4, ALLC, STIM2, TAGAP, NDUFAF6, PCDHA3, FNDC5, TMEM151A, CLK4, VPS37C, VEGFD, RSPO1, SOX7, HEATR5B, C19orf18,
UGT8, OPTC, FBXW8, LARP7, PHLDA3, LOC100506713, PPP2R3C, CHST11, HOOK2, KIF25, CETN1, SPIN2A, SPIN1, FAM186B, MRNIP, LRP12, NFS1, PACSIN3, ZBED4, ABR, CFL1, PTGR3, CCDC34, FAM219A, FOS,
SLC14A2, GABRP, TNIP2, PRRG4, RILPL1, LOC101929849, KIF15, TMC5, SYTL2, RAB12, NBEAL1, ALPK1, SERGEF, WDR31, RUFY2, C6orf62, CDC42EP2, CCDC15, GPX4, FUNDC1, ZNF613, HSPA1B, TBC1D12, ARHGAP42, ILRUN,
IRAK1BP1, DYRK2, KRI1, NAPB, EFHC1, SELENOP, MGAT5, ABCG4, HSDL2, C1orf116, VRTN, RSBN1, LINGO4, EFCAB12, EIF2AK3, MAPKAPK2, NTAQ1, STARD13, MRPL3, SPIRE1, TBCK, CXADR, MROH1, STRIP1, PLEKHA5,
PRELID3B, AKT3, FMO2, DRD1, APCDD1, CPNE3, BAIAP2, ALDH4A1, STYXL1, RASAL1, RAB30, SMAD4, SLC9B2, ANO3, C11orf96, FILIP1L, GLT6D1, CFAP107, ABHD1, SH2B2, CCDC40, GPR156, OPN3, ERMARD, CASP5,
SKI, LCORL, ZNF438, EXOSC9, JMJD7, PLA2G4B, JMJD7-PLA2G4B, SCNN1A, SPINT1, SKIC2, LTN1, LOC101930059, OVCH1, TSLIG3B, TIMMDC1, TBC1D8B, ARMC5, HGS, NDUFA7, OLR1, NEDD4, TEX13B, PLK4, PHF2, NIPBL,
HMX2, HACD3, CCDC175, ZNF566, VASH2, PPIP5K2, PTPN14, EFR3A, SREK1, TRIOBP, RNF128, ADAMTSL5, CTDP1, SLC43A3, BNIP3, KIF7, MTG1, HARBI1, SETBP1, SH2D1B, ACTR5, LCMT1, TBCEL, OSTM1, SPATA31D4,
CACNA1G, KIF17, SPIDR, RANBP3L, MRPL23, CHRD, ZNF7, KDELR1, ZDHHC20, CRTAP, KDM7A, VPS36, B3GNT1, ENTREP2, PCBD2, PARG, VPS13C, SV2B, PLD2, ITIH3, FAM117A, PCDH8, TBC1D9B, KDSR, RNF138,
DUS2, NMNAT1, TAPBPL, SCAND1, CWH43, SLC38A4, PFN3, SASH1, CCDC136, TOR4A, SGK1, DNAJC12, ACER1, TCHH, KCNA5, ATG3, FAHD2A, BTRC, ERMP1, COQ5, SLC6A8, PPTC7, SHTN1, DCTN2, HECTD1,
GDPD3, ZNF766, PIK3IP1, CKAP5, MT-ND3, FAM89B, CRY1, MTFR1L, ZNF343, ADH5, OSTN, CAMSAP1, NONO, DEFB114, FGF19, WDR12, GARNL3, SDF2, SYNJ2, PTAR1, CABCOCO1, COL18A1, ZNF507, PRODH, PSMD14,
ASS1, SOCS3, UCHL5, YWHAH, EVX2, NAA60, SMO, CYP4Z1, ENOSF1, LOC102723848, ZIC3, FAHD2B, DOCK9, PGAP3, ANGPTL1, MAF, SUN1, CDC20B, TRAPPC1, MASP2, PVRIG, NDST1, SRSF9, MAOA, BLTP2,
KIAA0586, MST1, CCDC172, SAMD11, GNB1L, TRAPPC8, MEAF6, HASPIN, ZNF329, MEGF6, DNMT3L, HECW2, RIC3, COL12A1, CAPN3, ASPH, HSPB2, KATNB1, GABRA4, ARL8A, TFIP11, TGFB3, CIMIP6, GOLGA3, MCAT,
LOC102724536, SLC29A1, LRRN1, WDR18, MCOLN1, TRIM71, DLGAP1, UBE3C, CHCHD6, PAGR1, ARSF, VPS11, COQ9, GLT8D2, FOXS1, CERS4, MSMP, ARL11, HSPA6, SIRT4, PIN4, POLR3E, WDR88, KCNH6, PLEKHJ1,
PRMT6, STK3, FADS2, EMC1, MAN2B1, MT-CO3, THEMIS2, GPSM1, ATP8B4, RARB, COG8, TMTC2, ZNF90, TMEM51, SIK2, CFAP90, VTI1B, PMM1, NPIPA5, NPIPA7, NPIPA1, NPIPA3, C5orf63, CRBN, CXXC5,
NEK5, RPL10A, DYNC2H1, CCDC61, MMP14, PM20D2, RNASEK, SIPA1L1, PHACTR4, RPL38, BTN2A1, ATN1, SLC25A24, RASGEF1C, SUPT7L, VWCE, SFXN4, ZNF777, TKT, GABPB2, LRRC57, ZFHX2, PHLDB1, B4GALT7, BNIPL,
PPP4R3A, YPEL5, ATXN1, MAP10, KCNJ16, LOC101928524, TTC14, BMX, MCPH1, TMEM17, MLLT11, KIF5C, LRRC74A, AGPAT5, BFSP1, RANBP17, HAUS5, MAGT1, TUSC3, PRIM1, PLCD3, INTS4, RHBDL1, GRM4, SAMD14,
KPTN, CDH20, MPDZ, POLR3A, ERLIN2, SLC29A3, HMGCLL1, CCKAR, ANAPC5, COIL, LOC102723962, KCTD4, ZNF569, FSD2, P2RX7, TUT7, KCNA1, CLUL1, EPHA2, TRIP6, ZNF792, PCDHB10, AP3M2, KRT73, CCNY,
AUTS2, DDX46, ADGRD1, RIN1, LIN54, LRRIQ1, LCN12, EPHA6, AFF4, BAIAP3, C1orf198, RAB35, LRATD2, ARMCX1, DIMT1, KEL, VPS37A, PIP4P2, POLR2I, BTBD8, FCSK, TEKT2, RALGDS, SAYSD1, UCHL3,
SPG21, SENP6, NDUFB8, ADCY3, NUDT14, MRRF, RAB9B, TMEM184C, DISP3, CELF3, LARS1, STEEP1, ETFDH, CDK15, HMGA1, CYB5R4, CEP89, HMGCL, TMEM170B, DCUN1D4, TMBIM6, HYAL4, TULP2, CFAP20, PPP2R2A,
NDUFC2-KCTD14, NDUFC2, PTPN3, MAP3K13, SERINC1, UBR1, LRRC26, CMAS, RYR3, C3orf70, ZAR1L, TTC19, PC, PIGA, RFX1, PXMP4, ACADS, TREM1, IFTAP, DCTN5, DCXR, ALG11, IFT74, HSD17B6, EXD2,
SNX12, KIAA1755, GALNS, QARS, PTMS, DOCK1, ATP6V1F, ZBED8, ABCC11, C6orf58, CCSER1, ENTPD2, TMEM74, HOGA1, GLCE, MMP26, ARHGAP19, VLDLR, ITGAV, LINC02694, GULP1, COL6A6, ADAMTS18, EYA4, CELSR3,
RPS6KB2, PLEKHM3, CPA4, MPZL2, PAK1IP1, ASPM, ZNF530, CBX6, CALM3, OR4K15, ZNF787, SIPA1L2, MORN3, NPEPL1, OR51G1, SNORD21, MB21D2, ANAPC13, GRIN2D, C11orf52, CXorf58, RHBDD1, SIRT5, TECPR1, DEFB129,
MIR1-1HG, APBB1, B4GALT6, TREML2, PLPPR5, SARNP, TSFM, ACTN2, TBC1D8, CLRN3, GORASP1, SLX9, FGFR1, HSPA1A, GIPC1, FKBP10, GBE1, CRYL1, PSEN1, GP6, GOLGA4, ZBTB11, TSEN2, POGLUT2, TRPM5,
FMC1-LUC7L2, SAE1, ZNF346, REXO4, ALDH1L1, CYSRT1, ITGA2, CCZ1, HSBP1, DOLPP1, EXOC3L2, NACC1, MYO5B, RBMS2, GREB1, GABBR1, ATP5MGL, ATP5MG, LRP5L, SDCCAG8, KAT2B, CPNE8, NDUFB9, POM121, LACTB2,
LRCH2, CHMP2A, DCDC2C, SDR39U1, LRRC1, HTRA2, RNF149, RNF121, MRPL27, OR7C2, ZW10, BORCS8, NIBAN2, ANKRD37, DENR, PGPEP1L, WRNIP1, TSPYL5, CRISPLD2, PRELID2, REC114, SPAG17, PCDH1, ZMYND8, THBS2,
ZNF45, ENAH, CAPN5, SRRD, NTRK1, BCAP29, PIH1D2, CAPN8, MARCHF4, DOHH, CHST10, ARPC5L, ARPC5, EOMES, MAP3K7CL, RAB22A, STXBP3, NRBP2, DMXL1, TESK2, GOSR1, RHBDD3, TTLL11, PDCD6IP, SAP30BP,
HSPB1, SMC3, EEA1, CARNMT1, NDE1, TMEM205, R3HDM2, EXOSC7, GIGYF2, ESR2, CDC42EP4, PPM1M, RFTN2, MYO6, SUGCT, FAM3B, RALGAPB, OFD1, NFAM1, MFN1, MGAT4D, RNPEPL1, MYL5, RETNLB, SLC4A11,
IRF1, DACH2, LTB4R2, KRT23, BLTP3A, LOC728763, ITPR2, ANKRD52, LRRC8C, DEFB131A, GPR63, COL19A1, KLHDC1, MARCHF7, ZBTB9, HADHB, ZDHHC3, FCHSD2, DIPK2A, RPA3, TNFSF13, TNFSF12, TNFSF12-TNFSF13, LCN8, MGRN1,
TMPRSS4, ZNF184, H2BC21, UGT1A6, STK11IP, EXOC6B, NODAL, CREB3L3, UTP4, IL22RA2, LRRN3, PDIA3, FKBPL, EPS8L2, BSCL2, TCERG1, CCR9, SLC39A2, TALDO1, SNTA1, RDH14, OPA3, FAM167B, IMMP1LP2, SCUBE1,
TOP1MT, DNAJC28, C2CD4B, ZNF174, POLR2D, LMCD1, ATP5MC2, FLNB, PLP2, PSMB11, PKP4, ZC3H14, KRT24, PTDSS2, SCRN2, MCRIP1, RNF167, LOC100509620, PREX2, UCP1, SCP2, CENPBD1P, LOC494141, CLDN15, MVB12A,
OSCP1, SYDE2, CACNA2D4, HYCC2, HPS1, SLC20A1, LANCL1, INTS8, PTCHD1, PCIF1, GNB4, ADAP1, NAA35, COQ6, ZNF638, MAFG, DHRS9, PDZD11, FAHD1, FMR1, BCDIN3D, CAPN14, HEBP1, NNT, ACTR1A

Gene set: lymph node
Any of the rounded masses of lymphoid tissue that are surrounded by a capsule of connective tissue, are distributed along the lymphatic vessels, and contain numerous lymphocytes which filter the flow of lymph. (BRENDA Tissue and Enzyme Source Ontology, BTO_0000784)
